Gene list: HP_ABNORMAL_CIRCULATING_BETA_2_MICROGLOBULIN_CONCENTRATION
Species: Homo sapiens
Database: MSigDB 2026.2.Hs, Human Phenotype Ontology
Description: Abnormal circulating beta-2-microglobulin concentration. Any deviation from the normal concentration of beta-2-microglobulin in the blood circulation. []
Exact source: HP:0025345

Members (5):
B2M, CIITA, RFX5, RFXANK, RFXAP
